Organism: Homo sapiens
Source: miEAA, GO Annotations indirect mature

microRNAs (159):
hsa-miR-1-3p, hsa-miR-103a-3p, hsa-miR-107, hsa-miR-10a-3p, hsa-miR-10a-5p, hsa-miR-10b-3p, hsa-miR-1200, hsa-miR-124-3p, hsa-miR-1248, hsa-miR-1251-3p, hsa-miR-1273h-5p, hsa-miR-129-1-3p, hsa-miR-129-2-3p, hsa-miR-1297, hsa-miR-1299, hsa-miR-130b-5p, hsa-miR-141-5p, hsa-miR-149-3p, hsa-miR-15a-5p, hsa-miR-15b-5p, hsa-miR-16-5p, hsa-miR-183-5p, hsa-miR-192-5p, hsa-miR-195-5p, hsa-miR-21-5p,
hsa-miR-2115-5p, hsa-miR-2116-5p, hsa-miR-215-5p, hsa-miR-22-5p, hsa-miR-2355-3p, hsa-miR-24-3p, hsa-miR-2467-5p, hsa-miR-2681-5p, hsa-miR-26a-5p, hsa-miR-26b-5p, hsa-miR-3074-5p, hsa-miR-30b-3p, hsa-miR-30b-5p, hsa-miR-30c-5p, hsa-miR-3120-5p, hsa-miR-3124-3p, hsa-miR-329-3p, hsa-miR-335-5p, hsa-miR-3613-3p, hsa-miR-3614-5p, hsa-miR-362-3p, hsa-miR-3658, hsa-miR-3659, hsa-miR-3689a-3p, hsa-miR-3689b-3p,
hsa-miR-3689c, hsa-miR-375-3p, hsa-miR-376a-3p, hsa-miR-376b-3p, hsa-miR-378a-5p, hsa-miR-384, hsa-miR-3909, hsa-miR-3919, hsa-miR-3941, hsa-miR-3977, hsa-miR-412-3p, hsa-miR-424-5p, hsa-miR-4261, hsa-miR-4267, hsa-miR-4273, hsa-miR-4324, hsa-miR-4465, hsa-miR-4540, hsa-miR-4639-3p, hsa-miR-4658, hsa-miR-4668-5p, hsa-miR-4677-5p, hsa-miR-4682, hsa-miR-4687-5p, hsa-miR-4693-3p,
hsa-miR-4699-3p, hsa-miR-4712-3p, hsa-miR-4728-5p, hsa-miR-4753-3p, hsa-miR-4756-3p, hsa-miR-4777-3p, hsa-miR-4782-5p, hsa-miR-497-5p, hsa-miR-502-5p, hsa-miR-5100, hsa-miR-516a-3p, hsa-miR-516b-3p, hsa-miR-516b-5p, hsa-miR-518a-5p, hsa-miR-527, hsa-miR-544b, hsa-miR-548ac, hsa-miR-548aw, hsa-miR-548bb-3p, hsa-miR-548d-3p, hsa-miR-548h-3p, hsa-miR-548p, hsa-miR-548z, hsa-miR-5571-3p, hsa-miR-5583-3p,
hsa-miR-5588-3p, hsa-miR-568, hsa-miR-5697, hsa-miR-5706, hsa-miR-574-5p, hsa-miR-590-3p, hsa-miR-593-3p, hsa-miR-603, hsa-miR-6083, hsa-miR-6128, hsa-miR-622, hsa-miR-643, hsa-miR-644a, hsa-miR-6500-3p, hsa-miR-6507-3p, hsa-miR-6512-3p, hsa-miR-6720-5p, hsa-miR-6739-3p, hsa-miR-6754-3p, hsa-miR-6758-3p, hsa-miR-6758-5p, hsa-miR-676-3p, hsa-miR-6779-3p, hsa-miR-6779-5p, hsa-miR-6780a-5p,
hsa-miR-6783-5p, hsa-miR-6785-5p, hsa-miR-6789-3p, hsa-miR-6790-5p, hsa-miR-6792-5p, hsa-miR-6794-3p, hsa-miR-6799-5p, hsa-miR-6809-3p, hsa-miR-6818-3p, hsa-miR-6825-5p, hsa-miR-6832-3p, hsa-miR-6837-3p, hsa-miR-6838-5p, hsa-miR-6852-3p, hsa-miR-6856-5p, hsa-miR-6871-5p, hsa-miR-6883-5p, hsa-miR-6885-3p, hsa-miR-6888-3p, hsa-miR-6895-3p, hsa-miR-7106-5p, hsa-miR-7152-5p, hsa-miR-7156-5p, hsa-miR-7162-5p, hsa-miR-7856-5p,
hsa-miR-7975, hsa-miR-8064, hsa-miR-8485, hsa-miR-875-3p, hsa-miR-888-5p, hsa-miR-890, hsa-miR-892c-5p, hsa-miR-942-5p, hsa-miR-95-5p

microRNA set: UDP-galactose:beta-N-acetylglucosamine beta-1,3-galactosyltransferase activity (GO:0008499)
